Organism: Homo sapiens
Source: Enrichr library Cancer Cell Line Encyclopedia
Set type: genes highly expressed in a cancer cell line relative to other lines
Resource: https://portals.broadinstitute.org/ccle/home

Genes (92):
ACE2, ALPP, BARX2, BCO1, BCO2, BTBD16, C4orf36, CALHM3, CALML5, CAV3, CCDC63, CCN6, CD14, CLTRN, CMYA5, CSRP3, DHDH, DPYD, ELF5, FBP1, FOXI1, GAST, GJA5, GRAMD2A, GSDMC,
GUSBP5, HORMAD1, HOTAIR, ITPK1-AS1, KCNS1, KLHDC7B, KLK10, KLK5, KLK6, KLK7, KLK8, KLK9, KRT15, KRT16, KRT222, KRT4, KRT9, LOC100129104, LOC100130428, LOC100505710, LOC100506480, LOC100507162, LOC100507429, LOC100507433, LOC100507511,
LOC100507642, LOC253044, LOC285577, LY6D, LYNX1, MMP28, MUC20, NCCRP1, NPY4R, OASL, PADI2, PCDH1, PCDHGA1, PI3, PKD1L2, POU2F3, PSME3IP1, PTGIS, RAB12, RARRES1, RERG, RLN1, SENP5, SIRPB1, SLC1A6,
SLC25A2, SLC51A, SPOCK2, SUN3, TGM1, TINCR, TM4SF18, TRAV39, TRIM17, TRIM31, VGLL1, WFDC12, ZC3H3, ZFP42, ZFTRAF1, ZNF300P1, ZNF707

Gene set: HCC1937 BREAST
